RIMBP3 (Homo sapiens): relations recorded in curated interaction databases

RIMBP3 interacts with A1CF (IntAct) [PMID 32296183]; ADAM10 (IntAct) [PMID 25036101]; ADAM15 (IntAct) [PMID 25825872]; AQP1 (IntAct/BioGRID) [PMID 25416956]; ARNT2 (IntAct/BioGRID) [PMID 24722188]; C22orf39 (IntAct) [PMID 32296183]; CATSPER1 (IntAct/BioGRID) [PMID 25416956]; CREB5 (IntAct/BioGRID) [PMID 25416956]; CTBP2 (IntAct/BioGRID) [PMID 25416956]; DGCR6 (BioGRID) [PMID 24722188]; DGCR6L (IntAct/BioGRID) [PMID 25416956]; DISC1 (IntAct) [PMID 31413325]; DTX2 (IntAct/BioGRID) [PMID 21516116, 25416956]; EFHC1 (IntAct/BioGRID) [PMID 25910212]; FANCL (IntAct/BioGRID) [PMID 25416956]; FARS2 (IntAct) [PMID 32296183]; FHIP1A (IntAct) [PMID 34882091]; FHIP2A (IntAct) [PMID 34882091]; FHIP2B (IntAct) [PMID 34882091]; FRS3 (IntAct) [PMID 32296183]; GPANK1 (IntAct) [PMID 32296183]; HOOK1 (BioGRID) [PMID 28718761]; INO80B (IntAct) [PMID 32296183]; LGALS14 (IntAct) [PMID 32296183]; LONRF1 (IntAct) [PMID 32296183].
RIMBP3 interacts with MVP (BioGRID) [PMID 24722188]; NEK6 (IntAct) [PMID 32296183]; NOXA1 (IntAct/BioGRID) [PMID 25416956, 31515488, 32296183]; POLR1C (IntAct/BioGRID) [PMID 25416956, 32296183]; PPIL1 (IntAct/BioGRID) [PMID 25416956]; PRKAA1 (IntAct/BioGRID) [PMID 25416956]; PRKAB2 (IntAct/BioGRID) [PMID 24722188, 25416956]; SAXO4 (IntAct) [PMID 32296183]; TENT5B (IntAct) [PMID 32296183]; TLE5 (IntAct/BioGRID) [PMID 25416956]; TRAF3IP2 (IntAct/BioGRID) [PMID 25416956]; ZNF488 (IntAct/BioGRID) [PMID 25416956]; ZNF581 (IntAct) [PMID 32296183].
RIMBP3 is in a complex with HOOK2 (CORUM) [PMID 28003339]; KLC3 (CORUM) [PMID 28003339]; LRGUK (CORUM) [PMID 28003339].